# GO0014808 release of sequestered calcium ion into cytosol by sarcoplasmic reticulum

Organism: Mus musculus
Source: miEAA, miRWalk GO mature

microRNAs (7):
mmu-miR-149-5p, mmu-miR-17-5p, mmu-miR-19b-3p, mmu-miR-24-3p, mmu-miR-26a-5p, mmu-miR-301b-3p, mmu-miR-425-5p
